Organism: Mus musculus (genes given as human orthologs)
Source: Harmonizome dataset MPO Gene-Phenotype Associations
Set type: phenotype
Association: gene-phenotype associations from phenotyping studies of knockout mice
Measurement: association by various assays depending on phenotype

Genes (134):
LOC102723475 PHOX2A SHH IDUA DST ERBB4 SLC4A7 SLC26A5 CDH23 RDH10 TBX10 ZIC5 DLX5 MAN2B1 MYO6 POU4F1 KIT GFRA1 BDNF MYO15A PTK7 SLC12A2 MPV17 MYCN ESPN
RB1 MECOM SRRM4 KCNJ10 PCDH15 PHEX CYP26A1 ERBB2 OTOP1 ALDH1A2 ELMOD1 HOXB2 ATP8B1 NRG1 EFNB2 ERBB3 HIPK2 TFAP2A GDNF FBXO2 SOSTDC1 GBX2 GABRB3 EFNB1 FGFR2
SLC26A4 EYA1 HPN KIFAP3 RGN ARHGAP35 CITED2 NPC1 NEUROG1 TP73 GABRB2 CLIC5 PHOX2B ATP8A2 CSK SLITRK6 NOTCH1 MARVELD2 MCOLN3 NEUROG2 HR LOXHD1 GRXCR1 AP3D1 NDP
NGFR POLG KMT2A SYNJ2 APOE GABRA5 TGFB2 ADGRV1 CASP3 GPX1 SLC17A8 S1PR2 LRTOMT KCNQ1 ATF2 TMPRSS3 TMIE LHFPL5 NTF3 NR2F1 COL2A1 SLC12A6 NTRK2 SIX1 NTF4
NTRK1 NTRK3 CRKL EGR2 TMC1 TBX1 POU4F3 HOXA1 NFKB1 ATP2B2 IGF1 MYO7A FGF3 SCUBE1 SCARB2 CHD7 SOX10 FOLR1 CACNA1D TUB TCOF1 LMX1A SOD1 ARSA VAC14
FOXC1 SLC9A1 GFI1 CHRD USH1C CYS1 SLC12A7 PAX2 GLI3

Gene list: abnormal cranial ganglia morphology
any structural anomaly of the groups of nerve cell bodies associated with the twelve cranial nerves (Mammalian Phenotype Ontology, MP_0001081)
Link: http://www.informatics.jax.org/searches/Phat.cgi?id=MP:0001081
